# aminocarboxymuconate-semialdehyde decarboxylase activity

Organism: Bos taurus
Source: Gene Ontology annotations
Aspect: molecular function
Evidence codes: IEA electronic annotation; ISS sequence or structural similarity

Catalysis of the reaction: 2-amino-3-carboxymuconate 6-semialdehyde + H+ = 2-aminomuconate 6-semialdehyde + CO2.

Genes annotated directly (1):
- ACMSD (aminocarboxymuconate semialdehyde decarboxylase): enables, IEA; ISS

Identifier: GO:0001760
Synonyms: ACMSD activity
Parent terms: is a carboxy-lyase activity
